# mRNA 5'-cap (guanine-N7-)-methyltransferase activity

Organism: Dictyostelium discoideum
Source: Gene Ontology annotations
Aspect: molecular function
Evidence codes: IBA biological aspect of ancestor; IEA electronic annotation

Catalysis of the reaction: S-adenosyl-L-methionine + G(5')pppR-RNA = S-adenosyl-L-homocysteine + m7G(5')pppR-RNA. m7G(5')pppR-RNA is mRNA containing an N7-methylguanine cap; R may be guanosine or adenosine.

Genes annotated directly (2):
- DDB_G0278479 (hypothetical protein): enables, IEA; IBA
- DDB_G0288673 (hypothetical protein): enables, IEA; IBA

Identifier: GO:0004482
Parent terms: is a N-methyltransferase activity; is a mRNA methyltransferase activity
